GO term: carnitine biosynthetic process
Species: Mus musculus
Database: Gene Ontology annotations
Description: The chemical reactions and pathways resulting in the formation of carnitine (hydroxy-trimethyl aminobutyric acid), a compound that participates in the transfer of acyl groups across the inner mitochondrial membrane.
Identifier: GO:0045329
Synonyms: carnitine anabolism; carnitine biosynthesis; carnitine formation; carnitine synthesis; vitamin Bt biosynthesis; vitamin Bt biosynthetic process
Parent terms: is a amino-acid betaine biosynthetic process; is a carnitine metabolic process
Aspect: biological process
Evidence codes: IBA biological aspect of ancestor; IDA direct assay; IEA electronic annotation; IGI genetic interaction; IMP mutant phenotype; ISO sequence orthology; ISS sequence or structural similarity

Genes annotated directly (6):
- Acadm (acyl-Coenzyme A dehydrogenase, medium chain): involved in, IEA; ISO
- Aldh9a1 (aldehyde dehydrogenase 9, subfamily A1): involved in, IDA PMID:10702312; IBA; IEA; ISO
- Bbox1 (gamma-butyrobetaine hydroxylase 1): involved in, IGI with Ppara PMID:17692817; IGI with Ppara PMID:18945875; IEA; ISS; 2 more
- Shmt1 (serine hydroxymethyltransferase 1 (soluble)): involved in, IEA; ISO
- Slc25a45 (solute carrier family 25, member 45): involved in, IMP PMID:41075780; IDA PMID:41505503; IEA; ISO
- Tmlhe (trimethyllysine hydroxylase, epsilon): acts upstream of or within, IDA PMID:12121276 | involved in, IMP PMID:37553674; IEA; IBA; ISO
